Organism: Homo sapiens
Source: ChEA3 tissue library, innate immunity
Content: genes co-expressed with the factor in samples of this tissue

Co-expressed genes (300):
SOX9, ADGRB3, MAGI1, POU3F2, POU3F4, ZIC1, KIAA1549L, FNBP1L, GRIA4, ABI2, GRIA3, ZIC3, MAP6, CTNND2, MN1, MAP2, FAT3, NFIA, SOX11, DCX, NBEA, SLC35F1, TMEM178B, CSRNP3, ASXL3,
SEMA6A, LRRC4C, FZD3, VANGL2, PFN2, SCN3A, ZNF711, DDAH1, RFX3, TMEM47, PPP1R9A, CACNA2D1, ROBO1, TENM3, ANK2, WNT3, GPM6B, CHL1, PAX3, FIBIN, TOX3, ERBB4, MAPK10, RBFOX2, TMEFF1,
ROBO2, RUNX1T1, TRIM2, ADGRL3, PNMA2, RP3-403A15.5, CDH2, PAK3, ADGRL2, CLVS2, CACHD1, PGAP1, ZNF536, MYEF2, MAGI3, DPP10, WNK3, GRIA1, SERTAD4, NMNAT2, PPFIA2, RFX4, AUTS2, ZNF608, MEGF10,
STOX2, DCLK2, CASK, KIF21A, PEG3, CXADR, ST8SIA2, CASD1, SCRN1, RAB3C, PTPRD, ADCY1, NOL4, KIF5C, NEO1, THSD7A, EBF2, MYH10, LRATD1, DZIP1, ELAVL2, NOVA1, UNC5D, FIGN, DCLK1,
NOVA2, EFNB2, JAM2, SNAP91, RUFY3, CRISPLD1, ST8SIA1, LRCH2, AFDN, FLRT3, ZNF532, PCDH10, PARD3B, CNTN1, SCHIP1, KIF3A, MID1, SOX4, KIAA1549, ANKRD50, NOS1AP, NAP1L3, NRG3, DLG2, WNT7A,
MBOAT2, ZIC4, DCC, KIF5A, ARK2C, ARHGAP21, PTPRZ1, NTRK2, MPDZ, GLI3, FAM171A1, TUBB2B, IRX2, SOX1, AKT3, TTC3, SYT11, CRB2, TFAP2B, PDZRN3, GOLGA2P10, NUDT3, SLAIN1, COL4A5, KIF1B,
NPAS3, ZIC5, GPR161, POU3F3, LRP2, RCOR2, SEPTIN3, SGCB, RAB6B, QKI, FSTL5, CXXC4, EPB41L4B, TJP1, RCN2, ZFHX4, GPM6A, ABAT, RBFOX1, NREP, RELN, NCAM2, SCN3B, NEUROG2, GRID2,
PCDHA6, AKAP6, MAP1B, MMP16, ADCYAP1R1, DLG5, PLCH1, SDK1, PCDHB2, PCDHB10, TENM2, FAM171B, TCAF1, KIAA0408, MTURN, WASF3, SNCAIP, GAB1, PCDH17, DPYSL3, SYT1, TAGLN3, PCDH7, PCDHGB7, CNTN4,
MEX3A, LRRN3, RCN1, MCC, TMEM132C, NFIB, PPP1R3C, GNG2, USP22, NR2F2, SRGAP3, PTPN21, SPTBN1, CNTN2, SMARCA1, BSN, MORN4, LRP4, FGF11, MYT1L, NLGN3, ELMOD1, NLGN4X, EFNB3, PCDHGB6,
CBX1, LRRN1, IRS1, NRXN1, IL17RD, MAP9, SLC16A14, SOBP, TMEFF2, SYT13, HMGN1, LRRC7, APP, CPLX2, CCDC102B, PREX2, ENAH, NUDT11, ZIC2, PLPPR4, LIFR, CD24, PDE3A, VGLL3, SV2A,
FHOD3, AGAP1, CNN3, PGAP4, PIP4K2B, EBF3, TENM1, CRMP1, CADM3, TMEM200C, ID4, YES1, LRP6, MSL1, LMX1B, TMTC4, B3GALNT1, NYAP1, KLHDC8A, PTN, CADM2, SORBS1, WNK2, PAM, PLXNA2,
KIF26B, GRIA2, RGMB, ZBTB18, EN1, DIRAS3, KIF3C, CADPS, PIK3R3, ARHGEF25, PCYT1B, PHF21B, FEZ1, PRICKLE2, RP11-382A20.3, CASTOR3P, CDK5R1, FBXO11, DPYSL5, NCKAP1, ZNF521, EDNRB, ARL10, PNMA8A, IGDCC4

Transcription factor: DACH1 (dachshund family transcription factor 1)
